# M14.48 Inflammation

Organism: Homo sapiens
Source: BloodGen3 blood transcription modules
Method: co-expression across 16 blood transcriptome conditions

Genes (17):
ARHGAP9 ATP6V1B2 CTSS DEF8 DPEP2 FCGRT ICAM3 IDS JAML MAP1LC3A MAST3 MYADM NUP214 PILRA PLEKHG3 RAB11FIP1 STK40

Module aggregate: A31
